ovary serous adenocarcinoma
Homo sapiens, Alliance of Genome Resources disease annotations

An ovary adenocarcinoma that derives from the lining of a cavity that produces a serum-like fluid (a serous cavity).

Identifier: DOID:5744
Synonyms: malignant ovarian serous tumor; ovarian serous adenocarcinoma
Parent terms: is a serous cystadenocarcinoma; is a ovary adenocarcinoma
Evidence codes: IDA direct assay; IEP expression pattern

Associated genes (2):
- BSG (basigin (Ok blood group)): marker, IEP PMID:16633062
- TP53 (tumor protein p53): implicated, IDA PMID:1310251
